cis-regulatory region sequence-specific DNA binding
Macaca mulatta, Gene Ontology annotations

Binding to a specific upstream regulatory DNA sequence (transcription factor recognition sequence or binding site, located in cis relative to the transcription start site (i.e., on the same strand of DNA) of a gene transcribed by some RNA polymerase. Cis-regulatory sites are often referred to as a sequence motifs, enhancers, or silencers.

Identifier: GO:0000987
Parent terms: is a transcription cis-regulatory region binding
Child terms with annotated genes: RNA polymerase II cis-regulatory region sequence-specific DNA binding (1031); RNA polymerase III cis-regulatory region sequence-specific DNA binding (8)
Aspect: molecular function
Further genes annotated only to more specific terms: 990
Evidence codes: IBA biological aspect of ancestor; IEA electronic annotation; ISS sequence or structural similarity

Genes annotated directly (5):
- ELL3 (elongation factor for RNA polymerase II 3): enables, IBA; IEA
- FOXN4 (forkhead box N4): enables, IBA; IEA
- HMGB2 (high mobility group box 2): enables, IEA; ISS
- NFE2 (nuclear factor, erythroid 2): contributes to, IEA
- SOX9 (SRY-box transcription factor 9): enables, IEA; ISS

Genes annotated directly: enables, IEA (52):
AHR, ARNT, ATF2, CTCF, E2F1, E2F2, E2F3, E2F7, E2F8, EPAS1, GATA1, GATA3, GATA5, HEY1, HEY2, HIF1A, HNF1B, HOXA13, HOXD13, IRF4, IRF7, LHX1, MESP1, MIXL1, MSX1,
MTF1, MYOD1, MYOG, NFKB1, NR1D2, NXPE3, PAX2, RAD21, SMAD3, SMC3, SOX11, SOX8, SP3, SPI1, SRF, TBX19, TFAP2B, TFCP2, TIPARP, TP53, UHRF1, XBP1, YY1, ZBTB7B, ZNF395,
ZNF516, ZNF704

Genes annotated directly: enables, IBA (8):
- ELL (elongation factor for RNA polymerase II)
- ELL2 (elongation factor for RNA polymerase II 2)
- F6TR90
- FOXN2 (forkhead box N2)
- FOXN3 (forkhead box N3)
- ISL1 (ISL LIM homeobox 1)
- ISL2 (ISL LIM homeobox 2)
- JMJD8 (jumonji domain containing 8)
